Gene list: Other non-epithelial cancer of skin
Species: Homo sapiens
Database: Enrichr library PheWeb 2019
Set type: genes mapped to variants associated with a trait
Resource: http://pheweb.sph.umich.edu/

Genes (69):
ANKRD11 ARID4A ASIP B4GALT5 BPIFA2 BPIFB1 BPIFB2 BPIFB3 BPIFB4 BPIFB6 CBFA2T2 CDH18 CDK10 CDK5RAP1 CENPBD1P CHMP1A CHMP4B CNTN5 CPNE7 DBNDD1 DEF8 DPEP1 DRC4 DYNLRB1 E2F1
EDEM2 ENSG00000198211 FANCA GGTLC2 IRF4 ITCH KCNIP4 KCNT2 LMNTD1 MC1R MMP24 MYH7B MYOM2 NCOA6 NTRK2 PARD3 PIGU PRDM7 PROK2 RALY RBM20 RP11-389E17.1 RP4-734P14.4 RRAGC RREB1
SLC45A2 SLC9A8 SMC2 SNTA1 SPATA2L SPATA33 SPATA8 SPG7 SPIRE2 TEX26 TOM1L1 TRPC4AP UQCC1 VPS9D1 ZNF276 ZNF28 ZNF341 ZNF343 ZNF385B
